Organism: Homo sapiens
Source: Human Phenotype Ontology gene annotations

Genes with this phenotype in their diseases (1):
- COL2A1 (collagen type II alpha 1 chain): Kniest dysplasia (ORPHA:485, obligate); Kniest dysplasia (OMIM:156550)

Phenotype: Abnormal cartilage collagen
Abnormal morphology of collagen fibers in cartilage. In cartilage, collagen II, actually a collagen II:IX:XI heterofibril, is by far the most important type of collagen. A number of abnormalities may be appreciated by electron micrography or biochemical investigations, including sparse collagen fibers in the cartilage matrix.
Identifier: HP:0008271
Parent terms: is a Abnormal cartilage morphology
